GOMF_CXCR_CHEMOKINE_RECEPTOR_BINDING
Mus musculus, MSigDB 2026.2.Mm, GO molecular function

CXCR chemokine receptor binding

Exact source: GO:0045236

Members (12):
Ccl27a, Ccl28, Cx3cl1, Cxcl10, Cxcl12, Cxcl13, Cxcl15, Cxcl5, Cxcl9, Itch, Pf4, Tff2
